# CSRNP1 (cysteine and serine rich nuclear protein 1)

Organism: Homo sapiens
Source: ChEA3 tissue library, osteoblast
Content: genes co-expressed with the factor in samples of this tissue

Co-expressed genes (300):
PANK4, PSMD2, RELT, FXR2, IER3, NSFL1C, PLAUR, CD83, DLST, STIP1, ALDOA, RELA, PGAM1, GSK3A, VPS33B, KLF16, PNP, ENO1, SHB, VPS37B, GRPEL1, ALAS1, TATDN2, FOSL1, ZNF653,
TBC1D10B, USP5, GPRIN1, FASTKD4, RAB35, CHMP1A, PPP2R1A, EEFSEC, JMJD6, ZBTB9, IMMT, DUS2, JPT2, PES1, PTDSS1, FAM131C, POLR3A, PPP5C, TPI1, NOC2L, TMEM222, GMEB2, RIC8A, ADPRS, ZDHHC18,
ARSI, SZRD1, ACD, BYSL, PPIF, TOE1, CHTF8, FARSA, DAXX, TAGLN2, SF3B2, CCDC86, CFAP58, CANT1, SUV39H1, MPP2, HARS1, PMPCA, EDC3, THOP1, KATNB1, MANBAL, DDX56, PRPF4, EIF3B,
ATG4D, GRWD1, FKBP4, ACO2, RAB5C, PFKP, GEMIN4, MGLL, PUF60, APEX2, TMEM201, THOC3, RAB1B, PPP6R1, ELAC2, SRP68, DPP3, TOR1A, AP1B1, CDCA4, IFRD2, DCAF15, YJU2, ATP5F1B, AAR2,
ADRM1, VDAC1, DNAJC11, IRAK2, EPOP, ARMH3, ASB1, PSMD3, VPS4A, MFSD2A, SF3B4, NOC4L, GALE, AAMP, VCP, CSTF2, GPKOW, NAGS, CERS5, ITPRIP, HDHD5, SAP30BP, MCM5, EIF4A1, PDXP,
EFTUD2, MRPS2, DHX16, SLC25A17, ERCC3, CCDC22, NUP85, CTU2, MT2A, POLD1, TUBB4B, C3orf52, PTPA, USP11, ARHGDIA, AP2M1, CCT3, CLN6, DNAJB5, PITPNM1, POLDIP3, B4GALT3, GPN1, TUBA1C, PKM,
GFPT2, CEP72, SPINDOC, NUDCD3, HMGA1, SLC19A1, NRIP3, TGM3, TBL3, DPH2, ORC1, ASMTL, TOP3A, PRPF6, ZC3HC1, EIF4A3, PA2G4, PLEK2, PACSIN2, TMX2, C8orf33, TRPC4AP, CSK, PPAN, WBP11,
EHD4, NCLN, TNFRSF8, TRIM28, VDAC2, TTI1, SLC43A3, RP6-159A1.2, ZNF408, PRXL2B, TUBB6, SACK1G, TOMM34, CABLES2, BOP1, NRM, DDX28, UTP4, TIMM22, MEPCE, NCAPD3, GAPDH, NELFB, DNM2, SNX11,
HASPIN, BCKDK, CNIH2, MCM2, RUVBL2, RANGAP1, TWF2, CLIC1, CCT7, TRAF2, ADIPOR2, CCDC137, KIAA1191, FANCG, EIF5A, BRPF1, BAG6, KDM4D, CDC45, LIG1, METTL1, ACTR1A, CENPO, ARF1, CXCL3,
TRAP1, MPDU1, USP10, ACTR1B, PRMT1, DCPS, CCT5, NPLOC4, CD2BP2, MTFR2, MCM7, DTL, DBNL, TUBG1, UNC45A, EIF2B4, GABARAPL3, RPA1, E2F1, RBM4, TSPAN17, POLA2, HNRNPAB, PRMT5, NMT1,
NUBP1, PPP2R5D, U2AF2, ACOT7, AK2, PIK3CD, ZNF672, MRTO4, SMTN, HM13, TMEM158, PFN1, COL17A1, ASCC2, SORD, PPP1CA, POLE3, UBQLN4, MAP2K1, NIP7, DNAJA3, RFT1, HGS, CHRM4, MCM3,
DDX23, PAQR4, FKBP1A, PSMC4, VARS1, GSTCD, TUBB, POLD2, GPR84, COPS6, TFIP11, PSMD13, GTF3C5, HIVEP3, ABT1, PDSS1, MYC, GINS1, SERPINB8, ERAL1, EED, CDC25A, PDCD2L, PKMYT1, SF3A1
